# recycling endosome

Organism: Candida albicans SC5314
Source: Gene Ontology annotations
Aspect: cellular component
Evidence codes: IBA biological aspect of ancestor

An organelle consisting of a network of tubules that functions in targeting molecules, such as receptors transporters and lipids, to the plasma membrane.

Genes annotated directly (2):
- BOI2 (Boi2p): is active in, IBA
- YPT31 (Rab family GTPase): is active in, IBA

Identifier: GO:0055037
Synonyms: endosomal recycling compartment
Parent terms: is a endosome
